transcription initiation at RNA polymerase I promoter
Drosophila melanogaster, Gene Ontology annotations

A transcription initiation process that takes place at a RNA polymerase I gene promoter. Ribosomal RNAs (rRNA) genes are transcribed by RNA polymerase I.

Identifier: GO:0006361
Synonyms: transcription initiation from Pol I promoter; transcription initiation from RNA polymerase I promoter
Parent terms: is a DNA-templated transcription initiation; part of transcription by RNA polymerase I
Child terms with annotated genes: RNA polymerase I preinitiation complex assembly (2)
Aspect: biological process
Evidence codes: IBA biological aspect of ancestor; IEA electronic annotation; ISS sequence or structural similarity; NAS non-traceable author statement

Genes annotated directly (13):
- Polr1H (RNA polymerase I subunit H): involved in, NAS PMID:33274328
- Polr1D (RNA polymerase I and III subunit D): involved in, NAS PMID:33274328
- Polr2E (RNA polymerase II, I and III subunit E): involved in, NAS PMID:33274328
- Polr1F (RNA polymerase I subunit F): involved in, NAS PMID:33274328
- Polr2L (RNA polymerase II, I and III subunit L): involved in, NAS PMID:33274328
- Polr2F (RNA polymerase II, I and III subunit F): involved in, NAS PMID:33274328
- Tif-IA (Tif-IA): involved in, IEA; ISS; IBA
- Polr2H (RNA polymerase II, I and III subunit H): involved in, NAS PMID:33274328
- Polr1A (RNA polymerase I subunit A): involved in, NAS PMID:33274328
- Polr1E (RNA polymerase I subunit E): involved in, NAS PMID:33274328
- Polr2K (RNA polymerase II, I and III subunit K): involved in, NAS PMID:33274328
- Polr1C (RNA polymerase I and III subunit C): involved in, NAS PMID:33274328
- Polr1B (RNA polymerase I subunit B): involved in, NAS PMID:33274328

Complexes and other annotated entities (1):
- DNA-directed RNA polymerase I complex: involved in, NAS PMID:33274328

Further genes annotated to more specific terms (1):
TAF1B
